Organism: Homo sapiens
Source: miEAA, miRWalk GO mature

microRNAs (28):
- hsa-let-7e
- hsa-let-7e-5p
- hsa-let-7f-5p
- hsa-miR-103a-3p
- hsa-miR-122-5p
- hsa-miR-124-3p
- hsa-miR-125b-5p
- hsa-miR-128-3p
- hsa-miR-1301-3p
- hsa-miR-132-3p
- hsa-miR-145-5p
- hsa-miR-155-5p
- hsa-miR-15a-5p
- hsa-miR-16-5p
- hsa-miR-181a-5p
- hsa-miR-185-5p
- hsa-miR-186-5p
- hsa-miR-192-5p
- hsa-miR-204-5p
- hsa-miR-21-5p
- hsa-miR-215-5p
- hsa-miR-24-3p
- hsa-miR-30a-5p
- hsa-miR-335-5p
- hsa-miR-34a-5p
- hsa-miR-375-3p
- hsa-miR-92a-3p
- hsa-miR-940

microRNA set: GO0007223 wnt receptor signaling pathway calcium modulating pathway
